Organism: Homo sapiens
Source: SignatureDB (Staudt laboratory)

Genes (67):
ABCA1, ADM, ADORA2A, AK4, ANGPTL4, B3GALT4, BACE2, BGN, BHLHE40, BNIP3L, TCIM, CDKN1C, CHST15, COL1A2, COL5A1, CX3CL1, CXCR4, DDIT4, DUSP6, EGLN1, EGLN3, ENO2, ENPP1, GABRP, GJA5, GPC1, IGFBP3, INHBA, INHBE, INSR, KANK3, KDM3A, LOX, LRRC32, MAFF, MGC13053, MN1, MZT2B, NARF, NDRG1, NEDD9, NFASC, NOTCH4, P4HA1, PDZD2, PLCG2, PLOD2, PPARG, PPP1R13L, PTGIS, PTGS1, PTPRB, PTPRR, SEPTIN4, SLC2A14, SLC2A3, SLC6A8, SPAG4, STC1, STC2, SYNPO, TMEM45A, TNS1, TRIB2, TSKU, VEGFA, VEGFC

Set: HIF1ALPHA 2X UP
